Cell type: Arterial endothelial cell, Periodontium
Species: Homo sapiens
Database: CellMarker 2.0
Cell Ontology: CL:1000413
Papers: Single-cell RNA landscape of the osteoimmunology microenvironment in periodontitis. Theranostics 2022 (PMID 35154475)
Tissue: Periodontium
Condition: normal

Marker genes (1):
- GJA5 (gap junction protein alpha 5): experiment (PMID 35154475)
